transepithelial ammonium transport
Canis lupus familiaris, Gene Ontology annotations

The directed movement of ammonium ions from one side of an epithelium to the other.

Identifier: GO:0070634
Parent terms: is a transepithelial transport; is a nitrogen compound transport
Aspect: biological process
Evidence codes: IEA electronic annotation

Genes annotated directly: involved in, IEA (4):
RHBG, RHCG, SLC12A2, SLC9A4
